crizotinib
Homo sapiens, Harmonizome dataset CTD Gene-Chemical Interactions

Link: http://ctdbase.org/detail.go?type=chem&acc=C551994
Set type: chemical
Association: gene-chemical associations by manual literature curation
Measurement: association by literature curation

Genes (41):
FSHB, EPCAM, CDA, MYCN, RPS6, PROM1, LCK, SCN5A, MAPK3, BIRC2, MST1R, EML4, ABL1, HBEGF, LHB, ABCB1, XIAP, KRAS, TGFA, KCNH2, MAPK1, MET, EGF, CASP3, BCL2L11,
CACNA1C, BIRC5, TWIST1, EGFR, FGFR1, AKT1, TEK, CD44, ACACA, CASP7, VIM, CRKL, HGF, ALK, STAT3, KIT
